Organism: Homo sapiens
Source: Harmonizome dataset Pathway Commons Protein-Protein Interactions
Set type: interacting protein
Association: protein-protein associations from low-throughput or high-throughput protein-protein interaction data
Measurement: association by data aggregation

Genes (9):
EPC1, HDAC2, HOXB9, HSP90AA1, HSPA4, PACRG, SRF, TLX3, ZSCAN1

Set: HOPX
HOP homeobox. The protein encoded by this gene is a homeodomain protein that lacks certain conserved residues required for DNA binding. It was reported that choriocarcinoma cell lines and tissues failed to express this gene, which suggested the possible involvement of this gene in malignant conversion of placental trophoblasts. Studies in mice suggest that this protein may interact with serum response factor (SRF) and modulate SRF-dependent cardiac-specific gene expression and cardiac development. Multiple alternatively spliced transcript variants have been identified for this gene. [provided by RefSeq, Feb 2009] (NCBI Entrez Gene Database, 84525)
Link: http://www.ncbi.nlm.nih.gov/gene/84525
